# vulval development (GO:0040025)

Organism: Caenorhabditis elegans
Source: WormEnrichr library GO Biological Process GeneRIF Predicted zscore
Set type: genes predicted for the term from their co-expression with genes already linked to it

Genes (200):
aat-3, afd-1, agr-1, ajm-1, alg-1, alg-2, apa-2, arrd-4, atf-2, atf-6, B0198.3, B0228.6, baz-2, bed-2, bet-2, C05E11.3, C06B8.7, C16H3.3, C52B9.8, cam-1, cbp-1, cdc-25.2, cdh-3, cdh-4, cdh-9,
ced-11, ceh-20, ceh-44, ceh-58, ceh-6, cfz-2, chd-3, chd-7, chts-1, clec-78, cls-3, cnt-2, coh-1, col-121, crb-1, csk-1, cutl-28, D2005.6, daf-1, daf-19, daf-3, ddr-1, ddr-2, dep-1, dex-1,
dgn-1, din-1, dip-2, dlg-1, dpy-21, dpy-22, dpy-27, dyf-7, dys-1, ebax-1, efn-4, egl-27, egl-46, eya-1, F08G2.7, F10G8.8, F13E9.11, F14B4.1, F20C5.6, F31A3.5, F33E2.5, F46H5.4, F47G4.4, F52G3.1, F53B3.5,
fmi-1, gap-2, gei-4, gei-8, gogo-1, grdn-1, hbl-1, hlb-1, hmp-1, hmr-1, hpk-1, hst-3.2, ifa-3, igcm-1, igcm-2, igcm-3, igcm-4, inx-3, jac-1, jmjd-3.1, K01A2.3, K02E7.5, K09F5.6, K10C3.4, kal-1,
lam-3, ldb-1, let-526, lgl-1, lin-17, lin-59, lrch-1, lron-11, mab-20, madd-2, magi-1, mbk-2, mec-8, mel-11, mig-10, mig-38, miz-1, myrf-2, nab-1, ncam-1, ncx-3, nlr-1, nsy-1, osg-1, pat-3,
pha-4, pis-1, pkn-1, plx-2, pqn-15, pqn-41, pqn-65, ptp-3, ptr-25, R03H10.2, R09E10.5, rga-2, rga-9, rig-1, rig-4, rsf-1, sam-10, sax-3, scpl-3, sdc-3, sdn-1, set-16, set-19, set-20, shn-1,
sma-1, sma-9, smp-1, snx-27, sor-1, spat-3, spc-1, src-1, sup-26, sup-37, sur-2, swsn-4, syd-2, syd-9, syg-1, syg-2, T04F8.9, T09B4.5, T26C12.3, tam-1, tbx-2, ten-1, toca-1, tol-1, tsp-17,
ttx-1, ttyh-1, unc-34, unc-40, unc-44, unc-5, unc-70, unc-73, unc-84, vab-1, vab-15, vab-3, vav-1, W03G11.4, W04A8.4, wnk-1, Y39G10AR.11, Y64G10A.7, Y75B8A.6, zag-1, zfp-1, ZK287.1, ZK512.1, zoo-1, ztf-6
